# maximal tonic hindlimb extension seizures

Organism: Mus musculus
Source: Mouse Genome Informatics, Mammalian Phenotype annotations of single-gene genotypes

seizures induced by electrical stimulation of the brainstem; manifesting as a tonic-clonic flexion/extension sequence, starting in tonic extension of the forelimbs and terminating in a full tonic hindlimb extension, which is defined when the angle of the hindlimbs to the torso exceeds 90 degrees (although it is usually 180 degrees)

Genes whose perturbation gives this phenotype (6):
- Akt3 (Akt serine/threonine kinase 3): Akt3<tm1Mbb>/Akt3<tm1Mbb> PMID:21159799; Akt3<Nmf350>/Akt3<Nmf350> PMID:21159799; Akt3<Nmf350>/Akt3<+> PMID:21159799
- Fcgr2b (Fc receptor, IgG, low affinity IIb): Fcgr2b<tm1Ttk>/Fcgr2b<tm1Ttk> PMID:21159799
- Hnrnpu (heterogeneous nuclear ribonucleoprotein U): Hnrnpu<em1Frk>/Hnrnpu<+> PMID:37782669
- Scn1a (sodium channel, voltage-gated, type I, alpha): Scn1a<tm1.1Aesc>/Scn1a<tm1.1Aesc> PMID:20100831
- Szt2 (SZT2 subunit of KICSTOR complex): Szt2<Gt(XH662)Byg>/Szt2<Gt(XH662)Byg> PMID:19624305
- Tmem151b (transmembrane protein 151B): Tmem151b<nmf389>/Tmem151b<nmf389>

Identifier: MP:0002194
Synonyms: maximal tonic hind limb extension seizures
Parent terms: is a abnormal seizure response to electrical stimulation
